GO0051635 bacterial cell surface binding
Mus musculus, miEAA, miRWalk GO mature

microRNAs (3):
mmu-miR-324-3p mmu-miR-223-3p mmu-miR-30e-5p
